Schistosomiasis japonica
Homo sapiens, DisGeNET, all sources

UMLS: C0036329
Class: Disease or Syndrome

Score below 0.1, mostly text-mined (27):
IL10, HPGDS, IL9, IL33, SLCO6A1, GSTK1, AK1, CD28, CD38, COL1A1, COL3A1, CTLA4, IFNG, IL5, IL17A, IRF5, TGFB1, TGM2, THBS1, IL33R, BATF3, MAPKAP1, HAVCR2, MIR223, MIR29B1,
MIR29B2, MIR454
